Set: Adenoma GSE4183
Species: Homo sapiens
Database: Enrichr library Disease Signatures from GEO up 2014
Study: GSE4183
Set type: genes differentially expressed in disease samples or models against controls
Resource: http://www.ncbi.nlm.nih.gov/geo/

Genes (300):
USO1, EXOC1, ADD1, ARL5A, RCC2, BCKDK, PGAP6, CDKN2A, EXT2, HMOX2, DHX30, ATG2B, BCAS3, PRUNE1, DENND2B, CDC27, MOSPD3, CNP, EIF3A, FYTTD1, KDELR1, ZNF169, WDR87, SEC24C, AP2B1,
COQ4, TRAM2, DDX23, ZNF33A, CDC26, AHDC1, SLC16A4, SLC30A7, NMT1, RNF31, TBPL1, LIG3, ZNF25, ERCC3, RCN1, PHC3, ZCCHC7, DOLK, YTHDF2, UBA5, ZFAND3, PARVA, WNT6, SELENOH, ELP1,
LOC100132661, ING2, CASC2, ZW10, HMGN4, UBFD1, TTC3, MFSD12, KBTBD4, SUMO4, RABGAP1L, SERP1, RWDD3, VWF, REL, WDFY3, CDK5RAP2, ZNF778, SEC22B, AARS1, IDE, SEC31A, CDK12, ZNF589, SLC35E1,
ITGB3, PGD, SSR1, TPST2, TMED3, SPG21, ZNF142, AGRN, KCMF1, GUK1, TRIM27, DTWD2, GLG1, EPB41L2, LCLAT1, BOK, GNL1, GALNT2, GDPD1, METTL21A, UGGT1, ATP2C1, KIAA0753, SNAPC2, NMI,
COQ2, TBC1D14, LRG1, ERP29, BET1, ZMYM2, FYCO1, CASZ1, DCAF5, GOLGA5, IFITM2, ARL1, SMARCA5, DPF2, MAP4, SFT2D2, PSD3, TM9SF1, HERC4, SLC30A6, VPS72, SDHC, ELFN1, ZNF544, TRIP12,
PPP1R9B, ALG2, ZRSR2, PGM2L1, ZNF197, SLC48A1, CREBBP, SPATA24, ELAVL1, USP24, KCNA10, TRAPPC4, OFD1, MRFAP1, PPWD1, FAM222B, GAL, AP1G1, INO80, ZNF496, KEAP1, TTC17, USP39, LEPROTL1, TNRC6A,
PACC1, ARFGAP3, CSDE1, SHISA5, MYL4, MORC2, APBB2, CHML, RAB13, VPS54, TRIT1, PDF, ARFGAP2, PPP2R1A, CADPS2, PCGF2, RAD9A, IFNAR1, GPHRB, SEC16A, RTN2, GORASP2, GGCX, GRM6, LSM10,
SRBD1, PAK2, MAP3K4, CPD, P4HB, ASH1L, MPZL1, SCN8A, ZNF689, ITGA6, IGBP1, E2F3, PPRC1, SNAP47, GABRR2, ST7, CLPX, BIRC6, BPTF, CYB561D2, CHPF, VCP, SRPRB, LRBA, DNAJB12,
MORF4L1, DDX46, LMAN2, PITPNC1, LARP1, MOCS2, KPNA1, FAM199X, PHF3, TXNDC9, AFTPH, ZMYM4, NBAS, CHD4, ADAT1, DDB1, WDTC1, AP3B1, AMZ2, TNPO3, RNF113A, IFITM3, ANKIB1, IFNA17, LDAH,
NSMAF, BICRA, RPAP2, NT5DC1, ALG8, ARAF, VPS11, KIF13A, EXTL2, DNAJC8, DLL3, STAT3, PUM1, RPS6KC1, PRPF8, FAM110A, MINAR1, VAC14, ACO1, SMAD1, SCLT1, ERGIC1, CCDC25, MAN2A1, SUPT5H,
USP38, ZNF449, ECD, ZNF189, MAGED2, RIPK2, CCDC73, PARN, NECTIN2, ZDHHC16, TTLL4, CNN2, ITGAV, AMOTL2, GPN1, SON, CD82, MYO1H, KIF3C, FLYWCH1, TIGD2, BTBD9, PITPNA, RNF20, TMEM62,
RIC8B, WWP2, EIF4E1B, CAPNS1, TAF2, TNFAIP1, SNTB2, CCNI, HARS1, PDIA5, YIPF2, TMEM266, DTD1, PMS2P1, DUSP10, SYNGR2, SRP54, TM2D2, EIF3J, ZFP90, TRIB1, LPIN1, ETF1, TTL, SCAMP3
